Transcription factor: JAZF1 (JAZF zinc finger 1)
Species: Homo sapiens
Database: ChEA3, Enrichr query co-occurrence library
Content: the 300 genes that most often appear with the factor in gene lists submitted for enrichment analysis

Co-occurring genes (298):
NCOA3 BHLHE40 FOS SERPINB8 DDR2 DPYSL2 PXDN EGR1 CREB5 AURKB LRIG1 SGK1 HOOK1 PRKCB PRKCA HHAT DLEC1 THBS1 RORA ZEB2 ATXN1 VCAN BACH2 PCDHB16 FOSL2
SMIM29 NFIA ARID5B ETS1 TNFAIP3 DUSP6 KLF6 EBF1 KCNMA1 ITM2C RGS2 ID2 PDPK1 PRNP PTP4A3 LPP ZFP36L1 PLPPR3 VIM CPEB4 POLR1G TIMP2 GNG2 BCL6 SLC8A1
LPAR1 MEF2C HDAC9 SMAD3 CCND2 CDKN1A CDK6 TNS1 NEGR1 PKN1 DUSP12 IGF1R PMEPA1 PALLD NIBAN1 TGFBR2 CXCL10 PIK3R1 PSD3 ARL4C TXNIP JUN BASP1 CRIM1 AKT3
NFIB FYN ROBO1 ENC1 CELF2 CDK14 PLPP3 CAV1 NAV2 SATB1 PBX1 ANK1 ARHGEF3 CAMK1D PDE4B FOXO1 DCLK1 ABCA1 TNC TGFBR3 CXCR4 SULF2 CD44 HOOK2 NDRG1
TRAF3 MGLL NRP1 PLXNC1 COL4A2 CCN2 MLF2 RBMS1 VCL KLF12 SYNE1 KCTD12 FOXP1 TCF7L2 HECA MAFB SOX4 RPS6KA2 FRMD4A MAP1B SERPINE2 COL4A1 DPYSL3 PIGU BTG2
AFF3 ATP2B4 RBMS3 PHACTR1 NREP TPM1 TNS3 PDE4D ITPR1 TSHZ3 MTSS1 MYLK PRKCE SMAD7 MICAL2 STAT1 MRTFA RAP1GAP2 TRIB1 MEIS2 ARRDC3 PRDM1 JAG1 ADAM19 DUSP5
CALD1 GLIS3 TOX MAF TGFBI SAMD4A ATP1B1 RUNX1T1 SLC2A3 NEXN DDIT4 GAS7 ZMIZ1 CDC42EP3 ERRFI1 ALCAM PHACTR2 PFKFB3 TGM2 EPAS1 BCL11A CAMTA1 ZFHX3 IRS2 NT5E
EMP1 LIFR NFIL3 ZCCHC24 KLF9 SORL1 COL5A1 LHFPL2 ANK2 MYO1B SYT11 CYP1B1 FNDC3B PAG1 CHST11 CELSR1 GLIPR2 ICAM1 AKAP12 EFNA5 TGFB2 ANTXR2 SLCO3A1 SNCA SETBP1
EGR2 FOXN3 PLCL1 PDGFC MYC NR3C1 FBN1 KLF4 LPL NEDD9 PTGER4 AHNAK DOCK10 HIVEP2 IL6ST QPCT MET MAP3K8 BNC2 BCL2 GASK1B PTPRJ NOTCH2 CHEK2 ITPR2
MAML2 CITED2 ACTN1 TRIM2 CFH GNPDA1 SORT1 ELMO1 DAB2 NCALD CDH2 ARHGAP26 FRY PRICKLE2 ID3 RAB31 ETV5 SLC7A11 PCDH7 SKAP2 PIP4K2A CCND1 FADS1 FZD9 PGM2L1
TIMP3 TRIB2 DNPEP PRICKLE1 LTBP1 LGALSL COL1A1 VLDLR NCAM1 LGALS1 MSRB3 DPYD CADPS2 LGALS3 CLU NEDD4L PLCB1 PDZD2 TENT5C CCL2 NELL2 CACNA1A UBASH3B IRF1 PLXDC2
CHD6 CHN2 CYRIA GJA1 PRKAR2B HEG1 FSTL1 RCAN2 CEMIP2 GADD45B NR4A2 TSPAN5 CD36 HMOX1 PXMP2 ANXA1 FOXO3 OLFML3 UST GPC6 ZBTB20 FN1 LAMC1
